Organism: Homo sapiens
Source: Probes & Drugs

Targets (5):
- BCHE (butyrylcholinesterase): biochemical pActivity 4.21
- TRPC3 (transient receptor potential cation channel subfamily C member 3): cellular pActivity 4.31
- TRPC4 (transient receptor potential cation channel subfamily C member 4): inhibitor; biochemical pActivity 5.13; cellular pActivity 5.21
- TRPC5 (transient receptor potential cation channel subfamily C member 5): inhibitor; biochemical pActivity 5.09; cellular pActivity 5.09
- TRPC6 (transient receptor potential cation channel subfamily C member 6): cellular pActivity 4.22

Compound: M084
